# Necrotizing fasciitis

Organism: Homo sapiens
Source: Enrichr library Rare Diseases AutoRIF ARCHS4 Predictions
Set type: genes associated with a disease
Resource: https://amp.pharm.mssm.edu/geneshot/

Genes (200):
RAB7B, KCNQ1, IRF5, SPSB1, CD14, TLR8, SIGLEC1, MSC, TLR2, CEBPB, ACP2, PPIF, TCIRG1, RHOG, SPHK1, AMPD3, CTSA, C1QC, MAN2B1, MVP, EMILIN2, SLC2A6, LILRB5, TBC1D2B, GBP2,
IL1RN, MOB3C, LILRB3, ZC3H12A, GAA, CD274, GRN, RNF19B, SOCS3, FURIN, NFKB1, XXBAC-BPG116M5.17, VASP, GPR84, SLAMF7, CD40, PLAUR, IFIT3, ELF4, LACTB, NFKBIE, IFI30, IRAK2, METRNL, TICAM1,
CCRL2, EHD1, CD163, GRAMD1A, TNFRSF14, SLC8B1, HCK, SOD2, EFHD2, LILRB1, PARP10, RXRA, CCR1, SIRPA, MAPKAPK2, CD4, SRC, OGFR, HLA-A, NCF2, SQOR, MMP19, IFNGR2, HEXB, ICAM1,
RELB, NIPAL4, MYO9B, ZNFX1, SOCS1, IER3, TYMP, TOM1, LILRB4, LAPTM5, SUSD6, PTPN1, TRIM25, LITAF, CXCL16, CTSB, TRAF1, IL6R, CTSZ, PLEKHM2, APOBR, PILRA, CCR5, ARHGEF11, INSIG1,
FOSL2, SBNO2, ADORA2A, ARHGAP31, CD68, TMBIM1, FTL, GBP1, C5AR1, STXBP2, PRKCD, NFKB2, GM2A, ARAP1, SLC43A3, LAP3, RAB35, BCL3, FLVCR2, SIGLEC9, CSF1R, LAMP1, PFKFB3, HELZ2, MX2,
NUCB1, OSCAR, AP5B1, PIK3AP1, GRINA, KMO, C1QA, GPR132, TNF, UNC93B1, SLC15A3, SLC43A2, DHX58, PIK3R5, LYN, IL13RA1, ADGRE2, LGALS9, OASL, MGAT1, AQP9, MAP2K3, SPI1, PARP12, ACOD1,
TNFRSF1B, THEMIS2, IFIH1, TNIP1, NPL, ELL, DRAM1, STK40, CTSH, C3AR1, PPP1R18, APOL6, ACSL1, IL10RA, CREG1, TMEM127, RIPK1, PSAP, STAT5A, ANXA11, ABCD1, CXCL3, TRIP10, CASP5, IL15RA,
STX11, TAP1, RAB20, CTSS, CYP27A1, STAT6, PIM3, PLEKHO2, EHBP1L1, APOL3, NINJ1, PML, LILRB2, CTSD, IL1B, FCGRT, NOD2, CHMP4B, ADPRH, ARHGEF2, PTGS2, TNFRSF1A, TNFAIP2, ITGAX, IL27
